visual impairment and progressive phthisis bulbi
Rattus norvegicus, Alliance of Genome Resources disease annotations

An eye disease that is characterized by poor vision at birth, with development of bilateral phthisis by adulthood and that has material basis in homozygous mutation in the MARK3 gene on chromosome 14q3.

Identifier: DOID:0070356
Synonyms: MARK3-RELATED CONDITION; VIPB
Parent terms: is a autosomal recessive disease; is a Vision Disorders
Evidence codes: IEA electronic annotation

Associated genes (4):
- Mark1 (microtubule affinity regulating kinase 1): implicated via orthology, IEA based on par-1 (Dme)
- Mark2 (microtubule affinity regulating kinase 2): implicated via orthology, IEA based on par-1 (Dme)
- Mark3 (microtubule affinity regulating kinase 3): implicated via orthology, IEA based on MARK3 (Hsa), par-1 (Dme)
- Mark4 (microtubule affinity regulating kinase 4): implicated via orthology, IEA based on par-1 (Dme)
